Organism: Homo sapiens
Source: ChEA3 tissue library, brain
Content: genes co-expressed with the factor in samples of this tissue

Co-expressed genes (300):
OR4R1P, RPS4XP23, RP11-100E13.3, PDLIM3, GAB4, RP11-147L13.7, ZC3H13, UBE2F, LDC1P, MAJIN, C4orf33, ARMC1, CCDC142, ZNF544, HOXA13, FIP1L1, HMGB1P28, MEI4, EEF1A1P25, FBLN1, KMT2A, CD101, PRRX2, PPP1R14D, USP17L6P,
TMIGD2, CAVIN4, KLRC1, FAM197Y2, AMD1, ARHGAP39, RP11-646D13.1, SEC14L1, THAP12, CHST7, RP11-555K12.2, ERGIC2, RP11-64C12.3, RP1-177A13.1, DET1, CST9LP1, RBMY2TP, TAS2R41, CYB5AP4, RP11-583F24.7, AC009541.1, RP11-350G8.4, RP11-204E4.4, LRRC37A5P, OR3D1P,
IFNA5, RP11-466J24.1, DALRD3, RP11-321E2.8, RP5-1198O20.5, RP11-345J4.3, AC023491.2, LCN6, DACT3, VENTXP4, TCEA1P1, NLRP3, APOC1P1, DIS3L, CRACR2A, RP11-488L18.3, OR6R1P, NPY4R2, LRRC37A17P, RP11-488L18.1, RP11-118H4.1, RP11-497H16.8, ELOBP4, RP11-102M11.1, HBZP1,
NLRP14, HDAC9, SPINT3, KRT77, TRBV12-4, YAE1, PDLIM1P1, MTND4P10, AC110615.1, RP1-272E8.2, RP11-321E2.2, LGALS17A, ZBTB10, ARL11, OR51H1, CTRB1, CD6, ADAM10, TRIM9, RP11-613H2.2, ENKD1, BPHL, ADAP1, PPP4R1, RNASE10,
RP11-333E13.4, STYX, PBDC1, PPP1R35, MARCKSL1, PTP4A2P1, CSRP3, MTATP6P2, CCDC18, LFNG, SMARCAL1, ATP12A, RPL41P2, RPS4XP14, BTN1A1, KCNV2, TMPRSS11CP, RPSAP26, GTF2IP7, RP11-15D14.1, KCND1, KLK10, PRND, TRIM6, CTC-559E9.12,
WDR48, CCNY, HMGN1P7, PRKN, RCE1, PET117, HBEGF, SDHAF4, AC016712.1, GTF2H2B, CHMP1AP1, OTOA, PRAM1, TTLL4, CHM, EEF1A1P24, VWA5B1, AP003068.18, RP11-267J23.4, PHF23, ITPRID1, SLC46A3, RHAG, PMS2P10, SGO2,
CMBL, C10orf105, RP11-335E8.1, LGSN, NFYA, TRIM66, ZNF525, COG5, CARMIL3, RP11-349G13.1, SAXO5, BNIP3P37, OR7E24, TCF7L2, RP11-86K22.1, SLC25A6P3, CYP4F23P, CENPF, ZNF639, PTRH1, TRAPPC3L, STMND1, HMGN2P17, POM121L7P, RP11-382J24.2,
ADRA1A, ABCC11, ECT2L, CD180, RP11-147I3.1, LLNLF-191C12.1, PRPS2, KCTD18, RP3-486I3.4, NOTCH3, BRDT, RP11-454F8.2, CDK20, PRDM7, ZNF785, PRH1, NEIL3, ATP1B3, CSNK2A3, VAT1L, BRD7, CPAP, ZSWIM1, ARID3B, SUGT1P1,
GC, SLC30A2, LRMDA, FEZF1, SULT2A1, RP11-22N12.2, MFSD11, ZNF205, DNAJC8, SERPINI2, AL360294.1, RAB25, PROM2, MFN1, EIF4EBP2, SUMO2, MIX23, ABRA, SHROOM2, ACVRL1, CEACAM19, AQP6, ZZEF1, ARHGEF38, ZDHHC17,
AC011513.3, RP4-687K1.2, AC079250.1, CGN, KLK11, AC073065.3, AC010886.2, ATP4A, TRIM65, SCGB2A2, DPY19L1P1, CTD-2521M24.4, HMGB1P35, INO80C, SF3B5, PAXIP1, POU2F3, GYG2P1, BX842568.1, ZNF285CP, ZNF526, CLEC18A, FMO5, EMX2, PSMD10,
ZIK1, KCTD19, ADRB3, NAT16, RPS3AP46, OTX2, TNPO1P1, MRPL53, DMAP1, KY, FANCL, CUL4AP1, RBM44, AC010733.5, KIAA1143, AF013593.1, RP11-367G18.2, UBR5, C1orf56, MUC15, KEAP1, UPF3AP2, KLHL33, CCDC200, RP11-2C24.5,
RPGR, SBK3, DNAJC5B, RP11-49P4.7, DNM1P46, DYDC1, AC156455.2, TMT1B, RP11-471L13.3, ASPM, NRL, PTPRH, CRPPA, TRAF2, KXD1, RBM17P3, RP11-646I6.3, SDAD1P1, RP11-347C12.3, SF3B4, ARSA, CELP, KLF10, RECQL4, NANOGP6

Transcription factor: ISX (intestine specific homeobox)
